# PD230065

Organism: Homo sapiens
Source: Probes & Drugs

Targets (6):
- NPC1 (NPC intracellular cholesterol transporter 1): biochemical pActivity 5.5
- RAB9A (RAB9A, member RAS oncogene family): biochemical pActivity 5.4
- L3MBTL1 (L3MBTL histone methyl-lysine binding protein 1): biochemical pActivity 5.75
- MAPT (microtubule associated protein tau): biochemical pActivity 5.8
- SMN1 (survival of motor neuron 1, telomeric): biochemical pActivity 4.95
- KDM4E (lysine demethylase 4E): biochemical pActivity 4.45
